repressed cluster iwat
Homo sapiens, Enrichr library Enrichr Users Contributed Lists 2020

Set type: gene lists contributed by users
Resource: https://maayanlab.cloud/Enrichr

Genes (125):
ABCC9 ADRA1B AFF3 AHSG ARHGEF19 ARHGEF3 ASB2 B3GALNT1 B4GALT4 BIVM C1GALT1 C1QTNF1 CBLN1 CBX6 CCDC85A CDH11 CDH19 CEP131 CFH CMYA5 CTSH CXADR CXCL1 CXCL12 CXCL2
CXCL3 DACT3 DNASE1 DPY19L3 EBF3 EDNRA ELK3 EMB ERI2 ERRFI1 FAM20A FEZ1 FGD4 FGF11 FGF2 FN1 FRK GAS6 GLIPR2 GLT8D2 GPX3 GREB1 HES1 HLF HTRA4
ID2 ID4 IFT56 IFT70A IFT70B IL15 IL1R1 IL6 ITGA2 JAM2 KIF26B LPAR1 LRRC8C MAP3K7CL MARCKSL1 MASP1 MAT1A MBLAC2 MIS18A MLF1 MTSS1 NANOS1 NCOA7 NDNF NFIA
NKAIN1 NRN1 NRP2 NUDT6 OGN PBX1 PCDH9 PCDHGA10 PCDHGA5 PHIP PKNOX2 PLG PM20D2 PPL PXYLP1 RAB11FIP2 RASL11A RELT SAMD5 SCN7A SFRP2 SLC10A6 SLC16A2 SLC25A29 SLC2A14
SLC2A3 SLC7A2 SLCO5A1 SMAD9 SNAI2 SSBP2 STC1 SWAP70 SYT9 TBC1D2B THBD THBS2 TIAM2 TMOD1 TMTC1 TRABD2B TRIM62 TSPYL4 TTPA TTR VDR VSTM2A XKR4 ZDHHC15 ZIK1
